Organism: Homo sapiens
Source: HumanCyc, ConsensusPathDB

Genes (6):
CYP51A1, NSDHL, MSMO1, LBR, HSD17B7, TM7SF2

Pathway: zymosterol biosynthesis
